Quisqualate TTD 00010472
Homo sapiens, Enrichr library DSigDB

Set type: genes related to a drug: targets, kinase assay hits, perturbation signatures and literature links
Resource: http://tanlab.ucdenver.edu/DSigDB/DSigDBv1.0/

Genes (11):
EHMT2 FOLH1 GRIK1 GRM1 GRM2 GRM3 GRM5 GRM7 GRM8 KDM4A KDM4E
